# patch-clamp-techniques

Organism: Homo sapiens
Source: Harmonizome dataset Phosphosite Textmining Biological Term Annotations
Set type: biological term
Association: protein-biological term associations by occurrence of biological term in abstracts of publications describing phosphosite on protein
Measurement: association by text-mining

Genes (169):
AAK1, ABCC9, ACACA, ACACB, ADRB2, AGTR1, AKT1, AKT1S1, AQP1, ARHGEF7, ASIC1, ASIC3, ATP1A1, CABP4, CACNA1B, CACNA1C, CACNA1D, CACNB2, CACNG2, CALM1, CAMK2A, CAMK2B, CDK5, CFTR, CHRNA7,
CLCN2, CLCN3, CLNS1A, CNGA1, CPEB1, CREB1, CYSLTR1, DLG4, EEF2, FMR1, FOXO1, FOXO3, FXYD1, GABBR2, GABRA1, GABRA4, GABRB1, GABRB3, GABRG2, GJA1, GLRA3, GLRB, GRIA1, GRIA2, GRIA3,
GRID2, GRIK1, GRIK2, GRIN1, GRIN2A, GRIN2B, GRM1, GRM5, GRM7, GSK3B, GYS1, HCN4, INSR, IRS1, IRS2, KCNA1, KCNA2, KCNA3, KCNA5, KCNB1, KCNC4, KCND2, KCND3, KCNE1, KCNE2,
KCNE3, KCNH2, KCNJ1, KCNJ11, KCNJ16, KCNJ2, KCNJ3, KCNJ4, KCNJ8, KCNK10, KCNK2, KCNK3, KCNMA1, KCNN4, KCNQ1, KCNQ2, KCNQ3, KCNQ4, LIG1, LIPE, LTB4R, MAPK1, MAPK14, MAPK3, MAPK8,
MSN, NME1, NOLC1, NOS3, NSF, OPRK1, ORAI1, P2RX1, P2RX2, P2RX3, PANX2, PCNA, PDE6G, PDGFRB, PECAM1, PI4KB, PIP5K1C, PLCL1, PLN, POLD3, PPARA, PPARG, PPP1R1B, PRKAA1, PRKCI,
PRKCZ, PTK2, PTK2B, PTPRR, RAB11FIP5, RAB3IP, RACK1, RAD1, RAD9A, REM1, RGS10, RYR1, RYR2, SCN10A, SCN5A, SCN8A, SCNN1A, SCNN1B, SCNN1G, SDC4, SGK1, SIPA1L1, SLC1A1, SLC38A3, SLC6A3,
SNAP25, SNAPIN, SNPH, SRC, STK38, STXBP1, SYN1, TBC1D4, TRPC4, TRPC5, TRPC6, TRPM6, TRPM7, TRPM8, TRPV1, TRPV5, TRPV6, WNK1, WNK4
